negative regulation of protein K48-linked deubiquitination (GO:1903094)
Homo sapiens, miEAA, GO Annotations indirect mature

microRNAs (18):
hsa-miR-135b-3p, hsa-miR-155-5p, hsa-miR-203a-3p, hsa-miR-222-3p, hsa-miR-26b-5p, hsa-miR-27b-3p, hsa-miR-30c-5p, hsa-miR-30e-3p, hsa-miR-3674, hsa-miR-373-3p, hsa-miR-3929, hsa-miR-4438, hsa-miR-4478, hsa-miR-5680, hsa-miR-615-3p, hsa-miR-6806-5p, hsa-miR-92a-3p, hsa-miR-92b-3p
